Organism: Mus musculus
Source: MSigDB 2026.2.Mm, GO biological process

Members (6):
- Arf1 (ARF GTPase 1)
- Arl5b (ADP-ribosylation factor-like 5B)
- Rab6b (RAB6B, member RAS oncogene family)
- Rab6a (RAB6A, member RAS oncogene family)
- Arl5c (ADP-ribosylation factor-like 5C)
- Arl5a (ADP-ribosylation factor-like 5A)

Gene list: GOBP_PROTEIN_LOCALIZATION_TO_GOLGI_MEMBRANE
protein localization to Golgi membrane
Exact source: GO:1903292
